Drug Hypersensitivity
Homo sapiens, Harmonizome dataset CTD Gene-Disease Associations

Link: http://ctdbase.org/detail.go?type=disease&acc=MESH:D004342
Set type: disease
Association: gene-disease associations by manual literature curation
Measurement: association by literature curation

Genes (1843):
FCER1G, FCER1A, HLA-B, NAT2, HNMT, IL10, IL13, MS4A2, CCL11, TNFRSF10A, TAC1, HSPA1A, HSPA1L, CYSLTR2, CYSLTR1, ADORA1, TNF, IL4R, CCL24, ACE, GSTP1, TBXAS1, NLRP3, PTGS1, HLA-DRB1,
PTGER3, POSTN, GSTM1, ABCC2, LTC4S, IL4, GZMB, FASLG, ADORA2A, CYP2C9, MLN, IL6, IL1B, CASP3, CYP3A4, CXCL8, PTGS2, BAX, BCL2, JUN, CAT, NOS2, IFNG, CCL2, ABCB1,
MAPK1, MAPK3, HMOX1, RELA, CDKN1A, FOS, TGFB1, VEGFA, SOD2, SLC22A7, MPO, TP53, SLC22A2, ICAM1, FAS, AKT1, SERPINE1, AGT, ABCB11, PARP1, MYC, CASP8, CYP1A2, DDIT3, CDKN1B,
NR3C1, CASP9, REN, VCAM1, NFKB1, IL1A, ABCC3, ALB, GADD45A, BCL2L1, MAPK14, SLC22A6, NQO1, STAT3, MMP9, BIRC5, ABCC1, MMP2, PCNA, CXCL1, SLC22A8, UGT1A1, CXCL2, SPP1, TIMP1,
EGR1, ABCC4, RB1, EDN1, TNFSF10, SLC22A1, GSK3B, CTNNB1, CYP1A1, BAK1, F3, ASNS, NFKBIA, CXCL10, FGF2, TGFB2, CALCA, COL1A1, BID, SOD1, PPARG, EGFR, CDK2, H2AX, SLC22A3,
GSTT1, KCNH2, NOS3, HMGB1, DUSP1, CYP2D6, ABCG2, E2F1, VIM, IL2, CCL3, NR1I2, PLA2G4A, SELL, CCN2, GCLC, THBS1, CYP2E1, MAPK8, IL5, HSPA5, NFE2L2, CYP2C19, CYP2C8, CLU,
CYP3A5, EGF, MMP3, NPY, ATP2A2, IL12B, PRC1, BBC3, CCND1, NPPB, BDNF, SLC22A5, CFLAR, S100A9, TNFRSF1A, EDNRB, TXNRD1, PPARA, TNFRSF10B, MMP1, CYP1B1, CCNB1, STMN1, NUPR1, F2,
PLAT, DEPP1, TLR4, HMGCS2, CCNG1, CPT1A, POMC, UNG, CYP2B6, GSTA2, SRXN1, GCLM, ALDH1A1, PDE4B, NGF, ATF3, PRKCD, HSPB1, PRKCE, POR, BAD, APAF1, STAT1, CYCS, NPPA,
IGFBP1, IGFBP3, MAPK9, APP, TAGLN, CCL5, ID2, MCL1, CCNA2, PGD, GPT, CTSL, BCL2L11, COL18A1, RGS4, ANGPTL4, CCN1, ADIPOQ, UGT1A3, LEP, G6PC1, SLC2A1, STAT6, HSPA8, CREM,
EIF4EBP1, CASP7, SULT1A1, GDF15, G6PD, IGF1, UGT1A8, APOE, TYMS, MMP13, CREB1, S100A8, MT1A, IL12A, CDK1, TRIB3, INHBE, HIF1A, APEX1, PRL, TGFA, LDLR, XIAP, TLR2, DDIT4,
UCP2, MDM2, RRM2, FN1, AKR1C3, CDK4, CDKN2A, LPL, ATP1A1, GSTA1, JUND, S100A4, LHB, ANXA4, CCNE1, CD83, PDGFB, ACTA2, GRIA3, XDH, CXCR4, NOX4, PKM, NRP1, FOSL2,
HPGD, HSD11B2, EPO, CCL4, LCN2, HGF, NR1I3, MTOR, CHEK1, ATF4, RAC1, UGT1A6, TNFRSF12A, FMO1, CAV1, ODC1, PMAIP1, CD14, DUT, CAMK2A, CSF2, GNAS, TIMP2, HSD17B4, MCM5,
MKI67, GSR, RPS6KB1, KRT8, FDFT1, CCNB2, DHFR, NFKBIZ, AIFM1, PIR, IGFBP5, PPP1R15A, COL3A1, CD36, SPARC, GPX3, IL18, SOCS7, PBK, GFAP, ME1, CES2, GRIA2, WIPI1, GPX1,
SMAD2, UGT1A10, TFAP2A, GZMA, KLF4, HMGB2, SLC1A2, TGFBR2, PLIN2, IKBKB, S100A10, CSNK2A1, TEK, HSPD1, AKR1C2, ERBB2, TIMP3, RAD51, DBF4, IFRD1, ITGA2, ITGB1, GPX2, GRK5, CDA,
EPHX2, AR, AURKA, SLPI, CYBB, S100A11, ARL6IP5, SRGN, COL4A1, APOB, CD44, MBP, FABP1, RGS3, SLC23A2, CRP, SLC2A3, KEAP1, SLCO2B1, FASN, PHGDH, FLT1, DCXR, CASP12, CDC42,
VDAC1, PIGA, JAK1, CCND3, AKR1C1, PTGES, HNRNPAB, ARHGEF3, TOP2A, EGR2, CD86, ANGPT2, PPP3CA, MTHFD2, TJP1, KIF20A, CXCL5, MAOA, VDR, KPNA2, BTG3, CYP27A1, MAD2L1, AKR1D1, C1QBP,
BSCL2, HBEGF, TMEM97, TFF3, HMGCR, CALR, SLC22A9, CEBPB, CALB1, DNASE1, TNFAIP3, TNFSF11, NFATC3, BIRC3, PDIA4, DFFA, PPARGC1A, CDC6, MAOB, PRKCB, CTSB, FANCG, CDT1, GSTM3, RAD50,
HERPUD1, CITED2, GSTM2, BIN1, ASL, COL7A1, NTF3, MCM2, ATM, ADM, TAT, CAPN2, C3, THRA, EIF2S1, ADRA2A, CD55, SLC22A4, CHUK, CDH2, DUSP6, IGF1R, CDC25A, CDK7, RELN,
ALAS2, TFPI, TGM2, IL33R, PPP1R1B, RHOB, MAP2K2, BIRC2, CYB5A, GSTT2, F2R, FOSL1, CLDN1, STAT5B, GNAT1, DNMT1, IRS1, COL1A2, FOSB, MMP10, PKLR, SERPINH1, HADH, GAPDH, CXCL12,
CTH, OAT, TRIM2, CHAF1A, RRAS2, PTEN, MARCKS, PMP22, CP, BMP4, CASP1, PDPK1, FGF21, ALDH3A1, MAP3K5, NR3C2, VCAN, INSIG1, CHEK2, THRB, SLC3A2, IRF1, FST, HSPA1B, KLF6,
BUB1B, PDLIM7, SARS1, CYP19A1, NOS1, ALPL, SERPINB2, DHCR24, SELE, ITGA5, MCM7, CD40LG, SELP, NCF1, CDKN3, CYP26A1, PLK1, LGALS3, ASPM, MT2A, ADRB2, GHR, PCK1, RXRA, S100A1,
SLC12A1, ISG15, CPSF6, HSD11B1, COMT, ABCA1, XBP1, AKR1B1, FBN1, TANK, SLC26A4, BNIP3, LGALS3BP, TRAF2, PLK4, HNF4A, CCNF, RGS2, FANCL, BTG1, GSN, CTSS, HMMR, HDC, CD151,
BTG2, MGMT, ORM1, FOXO1, IL2RA, CA2, TUBB, PTGDS, LMCD1, EFNA1, GAST, CCR5, TNFRSF11B, GSTA3, CLPX, ABCC6, MGP, NAT1, PDGFRA, CLIC4, TNFRSF19, PTK2, ARG2, LMNB1, LSS,
ASS1, CYFIP2, KCNK1, PNPLA3, MCAM, MAP2K1, MAL, FGA, UBE2C, MSMO1, SLC10A1, MAP3K1, INS, UGT2B17, ANXA5, FDPS, DPYD, PSMB9, ANGPT1, BDKRB1, ADAMTS1, MEOX2, SCD, TUBA1A, ASAH1,
TNFSF9, RHPN2, PPP2R5C, FMOD, ATAD2, SLC7A11, SQSTM1, CBR1, CDKN1C, GAMT, SLC8A1, FAM171A1, IDI1, INHBA, IER3, PON1, ST13, RUNX3, RGS8, AXL, PURA, ID4, PRLR, DKK1, ALDH2,
TK1, CCNE2, RFC3, MAP2K3, TNNI3, S1PR1, RPA2, NR1D1, DNAJB5, DNAJC9, PDE1A, GJA1, ACOX1, NFIL3, SAT1, MAP4K4, CMBL, GRN, ABCB4, ACACB, CCAR1, FOXO3, BUB1, ECH1, SLC5A3,
PHLDA2, RCAN1, NFIB, AVP, BAG3, PSAT1, CX3CL1, CDKN2C, TFRC, EPHX1, ESR1, PDK4, HRK, BCAR3, BIK, VASP, CEACAM1, AQP2, TRIM28, SLC5A5, DNAJB4, SREBF1, CEBPA, LOX, ECI1,
TTK, PRNP, CHAF1B, NIBAN1, MIF, RAF1, RNF125, DNAJA1, MYH7, ACAT1, TDRD7, LPIN1, CNR1, KDR, SHMT1, MSN, PPARD, FADD, SGK1, SNCA, VCL, SLCO1B1, SLC1A5, CDK6, VLDLR,
NFATC4, MPZL1, ACSM3, CD8A, PXN, LOXL1, RHOC, TTR, BLM, CCL20, PDGFRB, CASP2, CKM, TGIF1, OSBPL10, CCND2, CEBPD, HSPA9, TAP1, ACTA1, PHYH, PRKACA, CDC25B, RAMP1, ENPP1,
GAS1, MAP3K12, SLBP, SLC22A11, MAP7, CYP11B2, PRKCA, ARG1, STAT5A, ALOX5AP, PMEL, EGFL6, PEX11A, ZFP36L2, CYB5B, ZC3H13, CHDH, GABRA1, GSTA5, MAPT, HMGCS1, FADS2, SP1, LEPR, TH,
KIF23, SERPINB1, PARD3, POLQ, NAB1, CDH1, HSD3B2, IFITM1, SMC2, PENK, SLC38A2, ADA, GAD1, AVPI1, PLP1, KRT23, PTGIS, MELK, GAD2, BACH1, ERRFI1, G0S2, ATF2, ALDOA, VWF,
ANXA2, ACKR3, SCN1B, PDPN, TIPIN, KRT18, CYBA, PYCARD, SDC4, KNG1, SHCBP1, SLC16A6, HRH1, JUNB, KIF2C, SYN2, TPMT, SLC12A3, CTSD, CDCA2, CKAP2, TRADD, AHCY, BARD1, AOC1,
GRIA1, PRKCZ, MCM6, TSLP, CMPK2, SLC16A7, KCND2, ROCK1, RAN, NGFR, ACADM, SHH, EIF2AK3, PCK2, ARC, PRDX1, HSP90AA1, GH1, EEF2, GOT1, RXRG, SPHK1, STC2, FYN, NCOA3,
PSMA2, STC1, NRAS, HTR3A, MTHFD1L, DTYMK, UGDH, BUB3, MT1X, AKT2, CD9, TSC22D1, PLTP, SERPINA3, HMGA2, MTTP, GNAI2, TXNIP, TMPO, CBS, ALDOC, SLC19A2, NRG1, TCF3, SLC5A11,
HSD3B1, GFRA2, PPP1CB, PELI1, PRELID3B, ANXA1, PLAU, MAPKAPK2, GEM, ACADL, LCK, INSIG2, C1QA, AVPR1A, ABL1, ABCG1, SERPINC1, TXN, PLG, ALAS1, SLC16A1, GCNT1, ACIN1, BBOX1, SLC13A2,
RORC, ABHD2, FXYD5, FKBP5, HAVCR1, TFPI2, DUSP10, SLC25A4, IL17A, MFGE8, NHERF1, NAP1L1, ZFP36L1, CD47, SOD3, HSD17B11, ALAD, BMP2, RPL27A, DDR1, FNBP1, MYADM, EPC1, SUV39H1, DNAJC5,
CD2AP, GATA5, BRCA1, CALM1, SESN2, DLGAP5, NR2F2, CXCL14, GSTO1, NUSAP1, IL1R1, RIPK2, PCTP, HSP90B1, SFXN1, IL16, BAZ1A, AK4, MYBL2, SLC27A3, MMP12, MCM4, GUSB, PLEKHA5, SOCS3,
COL13A1, KCND3, NR0B2, ACSS2, H6PD, ABHD4, E2F3, ST3GAL1, PRKAA1, CDCA8, ECHS1, EIF5A, RTN4, ARHGDIA, STAR, COL4A4, DCN, SLC7A5, GAP43, CRYAB, MED13L, AHCYL1, PF4, GPRC5C, ATF5,
TUBB6, MCM10, CRIP2, STK39, NFIC, ADIPOR2, YWHAE, ACO2, PLA1A, HPN, OTC, PBX1, ARHGDIB, ACSL6, RGS17, MAN2B2, ADRA1B, TNFAIP6, MGLL, RFC5, INHA, MMP8, PIK3R3, SLIT2, DBN1,
CCT3, ENPEP, SLC22A12, VNN1, ETS2, LAMC2, EXO1, MYH6, WIF1, GNA14, CCNG2, FEN1, UGT1A7, GLDC, YWHAQ, SLCO1B3, MAP3K6, KLF9, HSF1, DLL4, THRSP, TGFB3, LDHA, CD40, ACTB,
AKAP12, PLK2, CASP6, SSX2IP, REV3L, RAMP2, SPON1, GDA, PGRMC1, HAT1, ZWINT, SLC27A2, RACGAP1, FAAH, CYP24A1, S100A6, EHHADH, ADAMTS8, LPIN3, PSMD12, PRKACB, BDH1, LAMC1, BGN, FGB,
ENPP2, PER1, CYP4A11, LCAT, PELO, NPAS2, FXYD1, DCTPP1, EFS, LGR5, HMGN1, CUBN, ELF2, CISD1, NDUFS8, IL15RA, BCKDHA, CNOT7, MET, CDC20, AKR7A3, ELOVL6, CFTR, TYMP, BAMBI,
LOXL2, ANG, SPON2, AOX1, GFRA1, ATP6V1A, ACOT1, EIF4A1, GOT2, FABP4, TSC22D3, APOA4, ID3, XRCC4, SLC31A2, CHRNE, BMP7, ACAT2, MVD, APOA1, TMSB4X, BCL2L2, ACOX2, TPD52, UMPS,
PLSCR2, ABCA6, GFRA3, TEX261, SST, F10, SLC12A2, OCLN, CFI, RYR2, ADCYAP1, IER5, SORT1, GINS2, FMO2, ARHGEF2, MGAT2, TJP3, TENT5A, COLEC12, ACOT4, TRIM63, UGT3A1, PTGR1, DNAJB9,
NEDD9, LITAF, CHAC1, ACTG1, GADD45B, LGALS1, NAMPT, AK2, PA2G4, EPCAM, GPAM, CPT2, PSEN1, MYL9, TUBB3, EIF2A, BPNT2, POLE4, CDC45, ADCY6, CRABP1, PPP1R14A, BDH2, NDUFA5, PSD3,
SLC25A13, TPP2, DRD2, ACSL1, STIP1, CTSC, MTUS1, ELF3, GRIN2A, CRH, BCL6, PFKFB3, HSPE1, A2M, GPX4, BRIP1, PNN, BRD2, ZAP70, CTPS1, HMGN3, INA, CUL3, HEBP2, TNS1,
TOB1, HRAS, ITGAM, FADS1, PLS1, PNRC2, OSBPL8, BLMH, SAT2, FANCM, ACBD7, NAGPA, FKBP1A, GNB1, PRKAA2, FBLN1, NINJ1, PAICS, DNAJB1, CADPS2, TDG, SORBS2, AP1S1, DBT, MEX3B,
MGST1, SELENBP1, PTGER4, UCP1, ITGB2, OXT, FGFR1, HSD17B2, MME, COL5A2, C1S, PDIA6, ADRB3, CASP4, TTC23, PPA1, RASGRP2, DYRK3, ARID5A, SH3GL3, ARHGEF26, SLC6A18, LYPLAL1, WDHD1, SARDH,
CHGA, CABLES1, H1-10, ARHGAP18, SLC41A2, CYP8B1, CD68, ABCC5, HAL, IL1RN, PDIA3, CSK, SKP2, GPNMB, HSPA2, CAPSL, SSR3, SPTLC2, CCNH, SGK2, SLC38A4, P4HA2, SLC67A1, TOPBP1, TRPV1,
PSMB4, PVR, NCAPG, TSC2, ADH4, ULK2, FXYD6, SPN, GCSH, GDNF, TMSB10, GRIN2C, S100P, ADD3, CKS2, GATA3, CD52, DACT1, PKP2, FGL1, CD274, PPP2R2A, SQLE, TGFBR1, AREG,
GSTZ1, HTATIP2, BMAL1, IL33, IL23A, PLK3, CA3, IL3, HCLS1, LHFPL2, CNTF, DDX5, PRKD3, DMAC2L, SNX10, TRIB2, UBE2B, GLS2, SLCO3A1, PCOLCE, RCAN2, EFNB1, HP, SLC30A1, MCM3,
CST7, HIPK2, RND1, NFAT5, TPX2, TACC3, SLC25A20, VIP, FMO3, PDGFA, CSF1, INMT, HNRNPA3, GAB1, MMUT, HPCAL1, ACTC1, MGST2, MXD1, SERPINE2, HOMER1, NUCLEOLIN, IFNGR1, ENO1, CUX2,
NCKAP1, HEXIM1, RNF144B, GNS, SCNN1A, MTFR1, PDCD4, UCHL1, NELFE, CD38, MAP2K6, SNAP29, NPM1, LAP3, MT-CO1, TXN2, ECE1, PPP1R12A, THY1, ARRDC3, PARK7, CYP51A1, HNRNPA1, EMP2, RHEB,
CDKN2D, IMPA2, RANBP1, FSHB, ATP1B1, C1QL3, PHKB, ACAD10, LGALSL, STXBP2, STMN4, XRCC5, CEBPG, SREBF2, ACOT2, LIFR, CD5L, GNG2, AGPAT4, TTF2, EIF1AX, WLS, SEMA6D, TMEM98, GARS1,
EIF3A, BMP1, CRK, FABP5, OPRL1, UGT1A4, TGFBR3, CAPRIN1, GPSM2, LIG1, PGAM1, GHRL, CDKN2B, MAFF, HSPH1, COL6A2, NASP, SLC7A7, ZEB2, PTPRK, HSPB6, PSMC3IP, PTH1R, PLLP, DAB2,
PTRH1, CYP2C18, HSPB3, BMP2K, UPP2, IGF2BP3, CORO1C, FABP7, PKMYT1, FAABTP, CENPA, SIVA1, STX11, SEMA4D, FZR1, GRIN1, CCNJ, HLA-F, AGAP3, TF, SLIT1, KCNE4, ARHGEF19, SCARB1, THUMPD1,
TSPO, UGT2B7, FHL1, ANPEP, UPP1, ECT2, GLUL, CHRNA4, PCSK6, POLG, MAP3K7, GPT2, CRIP1, TPM2, POU2F1, FBL, KLK6, UQCR11, WNT5A, SDC2, SNTG2, SEPTIN4, SNRPA, TBL1X, DCT,
CDCA7, CLCN3, EIF1, TIMELESS, GM2A, RASSF1, C1QB, DUSP4, RHOA, FNDC4, DMTN, EPN3, NUDT21, CNTFR, ACVR1, TCEA3, KIF14, NPC1L1, SINHCAF, NUDT18, EIF4G3, SMARCA5, SORBS1, ACTN1, NID1,
SHMT2, CAD, DLAT, DAP, GINS1, ZEB1, CANX, SDC1, HELLS, TBX3, CD80, SLC6A4, CKB, ADRB1, ACSL3, CAPN1, PC, EMP3, FSTL1, PCDH7, KLK1, TMTC2, THNSL2, POLE3, PIP4K2A,
TNRC6A, ABCD2, GABPA, LZTFL1, GJA5, SMC3, PCCB, PROS1, NRIP1, NREP, RAD51AP1, LBP, E2F8, GLS, GATA6, PSMA5, GPAT3, HNRNPH1, DPYSL2, MRC1, KPNB1, RETSAT, PLN, DIS3, AP3S2,
B3GALNT2, AQR, WSCD1, KLF2, IGFBP6, KITLG, DDX39A, MFN2, RETREG1, SUCLA2, DTX4, GMDS, WDR26, TCF7, PLXNB2, PALM2AKAP2, ISYNA1, LRP2, SLCO2A1, VTN, FOXQ1, F8, CFD, DBI, EIF5,
GATA4, GBP2, B2M, DHCR7, KIF11, PDK2, EPOR, MACROD1, MEIS2, LHX2, EPHA4, PKIA, ABHD3, MAP3K4, COL15A1, DMGDH, ZMYND8, DUSP3, SMYD1, AFMID, TDRD3, OLIG1, REPS1, PYROXD2, AMY1A,
GPR39, TGDS, CBR3, TCF4, SLC1A3, SOX4, GSTA4, IGF2, CSF3, SLC40A1, GGT1, TPD52L1, USP18, ROCK2, SLC4A4, RFC4, RRM2B, TDO2, CROT, SIK1, CSRP3, MATN2, PIK3C2A, ZFP36, FILIP1L,
SCG5, TBX21, E2F5, HSP90AB1, AMIGO2, COL5A3, EFEMP2, CLEC2D, WNT11, ABHD14B, UGT1A9, NR4A1, YWHAB, PPIF, CHKA, CDH11, CIDEC, DNAJB6, TNFAIP8, KIF20B, PRMT1, FBXO32, GAL, WEE1, PHLDA1,
INSR, FXR2, MAPKAPK5, FER, ARHGEF5, MICAL1, EPM2AIP1, RASD2, AURKB, SMAD7, NME1, TACR1, CDC42EP3, DDX6, NUP88, SEC31A, FGD4, KDELR2, GPM6A, MDK, ATG5, DPP3, MYO5B, FAM13A, OGT,
PLSCR1, PPL, ANKRD1, POLD1, SLC2A4, EMP1, SLC1A1, AQP1, BCLAF1, LAMB3, YWHAG, GRB10, NCAPH, TCF19, ADK, NTRK1, CXCL11, DRD1, TAP2, CPN1, PLA2G2A, PPIC, ATIC, KIF4A, CDC14B,
TCF12, PPP1R2, NDUFA3, FBXO9, PPP1R1A, HES5, HGD, ADAMTS9, NCALD, GNAI3, SNRK, RAI14, BDKRB2, SELENOM, ERGIC2, FANCB, AQP3, YTHDF2, RDH16, EIF2B1, INKA2, DIPK1C, DNAJB12, LSG1, HCP5,
CAMK2D, ASF1B, NDRG1, NMT2, CALCRL, STEAP1, TAX1BP3, TPM1, FGFR2, ST14, MLLT11, UCK2, STXBP1, FRMD4A, MAPK7, PCP4L1, IGFBP4, ATF6, GJB2, CPT1B, PLCG1, ERBB3, PCSK9, FAT1, GUCY1B1,
SRM, SYT7, ITGB1BP1, REM2, MYEF2, CLSTN2, NXPH3, SOX7, BCAN, SLC7A10, ITGB5, TFDP1, POLB, SNAI2, KYNU, SRSF1, ANLN, MYH10, SLC2A2, SRC, YBX3, PLAC8, MKNK1, AUH, GABRD,
RAB8B, POLE, DDAH2, TRAF5, DYRK2, ANKRD10, GPLD1, ATXN1, PASK, LHFPL6, MAPRE1, SMOC2, BHMT, EZR, PTK2B, PRDX2, CES1, CYP27B1, MX1, PTPRF, NUCB2, HNF1A, SERPING1, MTR, ACO1,
KIT, SOCS2, DDHD2, COX6A1, SLC47A1, GCKR, PAK2, THBS4, KNTC1, RANGAP1, DCLK3, GCOM1, COCH, TARDBP, PFN1, CSTF3, MYL1, VAMP8, NUDT4, MAG, SRPX, ARAF, CYP39A1, RAB30, PLAUR,
ST7, COL27A1, PCDH17, F2RL3, UBL3, STAB2, HUNK, TRAFD1, MEP1B, MIS18BP1, CYP26B1, CAMK2B, RSAD2, ABCD3, CYP17A1, CREBBP, IL6ST, PER2, AGTR1, ESM1, KCTD12, CD53, PPRC1, IFITM2, PHIP,
CKS1B, ACADVL, SFTPB, ALOX15, S100B, PIK3R1, OSR1, HLA-G, NAPEPLD, CD27, BLOC1S6, MTPN, CHKB, DNAJC15, KLF1, BRD4, EXOSC9, PXK, RBM17, SOX6, RCOR1, NLN, SOCS6, PRRC2A, CFH,
PAPSS2, SLC6A8, MVP, HTRA1, ILF3, ANXA7, PDYN, CRY1, PTP4A1, MSH2, TNFRSF11A, SUCLG2, NAV2, SPC24, KRT17, GPR20, NOL3, PPP2CA
